Phenotype: pseudopodium organization
Species: Danio rerio
Database: ZFIN single-gene phenotypes, by affected structure or process
Description: A process that is carried out at the cellular level which results in the assembly, arrangement of constituent parts, or disassembly of a pseudopodium, a temporary protrusion or retractile process of a cell, associated with cellular movement.
Identifier: GO:0031268
Synonyms: pseudopodium organisation
Parent terms: is a plasma membrane bounded cell projection organization
Aspect: biological process

Genes whose perturbation gives this phenotype (1):
- cfl1 (cofilin 1): (disrupted) AB/TU + MO2-cfl1 ZDB-PUB-110110-17
